chaperone-mediated protein complex assembly
Xenopus laevis, Gene Ontology annotations

The aggregation, arrangement and bonding together of a set of components to form a protein complex, mediated by chaperone molecules that do not form part of the finished complex.

Identifier: GO:0051131
Synonyms: cellular chaperone-mediated protein complex assembly; protein complex assembly, multichaperone pathway
Parent terms: is a protein-containing complex assembly
Aspect: biological process
Evidence codes: IEA electronic annotation; ISS sequence or structural similarity

Genes annotated directly (5):
- bbs10.L (Bardet-Biedl syndrome 10 L homeolog): acts upstream of or within, IEA
- bbs12.L (Bardet-Biedl syndrome 12 L homeolog): acts upstream of or within, IEA
- lonp1.L (lon peptidase 1, mitochondrial L homeolog): acts upstream of or within, IEA
- psmg1.L (proteasome (prosome, macropain) assembly chaperone 1 L homeolog): acts upstream of or within, ISS (has output proteasome core complex)
- psmg2.L (proteasome (prosome, macropain) assembly chaperone 2 L homeolog): acts upstream of or within, ISS (has output proteasome core complex)
